# protein activity: increased

Organism: Saccharomyces cerevisiae S288C
Source: Saccharomyces Genome Database phenotype annotations

The enzymatic or other activity of a protein.

Genes whose perturbation gives this phenotype (326):
- RPL43B (60S ribosomal protein eL43 RPL43B): null, systematic mutation set PMID:23959798
- YPT53: null, systematic mutation set PMID:23959798
- FIS1: null, systematic mutation set PMID:23959798
- PKP2 (protein kinase PKP2): null, classical genetics PMID:18180296
- CIN4: null, systematic mutation set PMID:23959798
- INP2 (Inp2p): null, systematic mutation set PMID:23959798
- ATG27: null, systematic mutation set PMID:23959798
- HCR1: null, systematic mutation set PMID:23959798
- RAD5 (DNA helicase RAD5): null, systematic mutation set PMID:23959798
- MCH5: null, systematic mutation set PMID:23959798
- GSP2: null, systematic mutation set PMID:23959798
- ATG15: null, systematic mutation set PMID:23959798
- UBC13: null, systematic mutation set PMID:23959798
- SUN4: null, systematic mutation set PMID:23959798
- APQ12: null, systematic mutation set PMID:23959798
- CLB4: null, classical genetics, glucose-rich, relative activity of Ams1p increased at least 3-fold relative to wt in nutrient-rich conditions PMID:31853970
- NYV1 (Nyv1p): null, systematic mutation set PMID:23959798
- SAL1: null, systematic mutation set PMID:23959798
- OGG1: null, systematic mutation set PMID:23959798
- YUR1: null, systematic mutation set PMID:23959798
- SNF3 (glucose sensor): null, systematic mutation set PMID:23959798
- TEC1 (Tec1p): null, systematic mutation set PMID:23959798
- MSS11: null, systematic mutation set PMID:23959798
- YKE4 (Zn(2+) transporter YKE4): null, systematic mutation set PMID:23959798
- ALD4: overexpression, classical genetics, significant increase in ADH activity relative to wt PMID:39462103; overexpression, classical genetics, significant increase in K+-ALDH activity relative to wt PMID:39462103
- RRD1: null, systematic mutation set PMID:23959798
- IRS4: null, systematic mutation set PMID:23959798
- ALD6: null, classical genetics, glucose-containing, increase in 6-phosphogluconate dehydrogenase activity compared to wt after 12 hours in glucose-conta PMID:39273244; null, classical genetics, glucose-containing, increase in aldehyde dehydrogenase activity compared to wild-type after 24 hours in glucose-containi PMID:39273244; null, classical genetics, glucose-containing, increase in glucose-6-phosphate dehydrogenase activity compared to wt after 12 hours in glucose-cont PMID:39273244
- YOX1: null, systematic mutation set PMID:23959798
- HNT2: null, systematic mutation set PMID:23959798
- MUP3 (Mup3p): null, systematic mutation set PMID:23959798
- SPO22: null, systematic mutation set PMID:23959798
- CYS3: null, classical genetics, increased levels of the cleavage fragments of Bir1p (BIR1-GFP), a substrate of the Mca1p metacaspase PMID:38790694
- HHF2: null, systematic mutation set PMID:23959798
- RPL34B: null, systematic mutation set PMID:23959798
- NUP100 (FG-nucleoporin NUP100): null, systematic mutation set PMID:23959798
- SPS2: null, systematic mutation set PMID:23959798
- BIO2 (biotin synthase): null, systematic mutation set PMID:23959798
- MCK1: null, classical genetics, alpha-factor block release, Clb2p-Cdc28p activity remains elevated after nuclear division PMID:22918234
- MDM20: null, classical genetics, increased CPY activity due to lack of Tfs1p acetylation; 50% PMID:15229224
- CDC16 (anaphase promoting complex subunit CDC16): conditional, classical genetics, elevated temperature (36°C) | alpha-factor block release, synchronized mutant cells arrest with elevated levels of Cdc28p kinase activity that continues to in PMID:8620535
- WSC4: null, systematic mutation set PMID:23959798
- CUS2 (U2 snRNP complex subunit CUS2): null, systematic mutation set PMID:23959798
- NAS2: null, systematic mutation set PMID:23959798
- GRE2: null, systematic mutation set PMID:23959798
- PEX21: null, systematic mutation set PMID:23959798
- PRO1: activation, classical genetics, 5 to 6-fold increased activity in both the absence and presence of physiological levels of L-proline PMID:12513997; activation, classical genetics, ~ 25% increased activity in both the absence and presence of physiological levels of L-proline PMID:12513997; activation, classical genetics, 2-fold increase in activity; activity was still at 85% in the presence of 5 mM L-proline, so is dese PMID:17449694
- SUT1: null, systematic mutation set PMID:23959798
- ISC1: null, classical genetics, increased cellular phosphatidylglycerol phospholipase C activity compared to wt PMID:36377885
- FIG4: null, systematic mutation set PMID:23959798
- BCH2: null, systematic mutation set PMID:23959798
- MIP6: null, systematic mutation set PMID:23959798
- RPL41A: null, systematic mutation set PMID:23959798
- RPS21B: null, systematic mutation set PMID:23959798
- SND3: overexpression, classical genetics, high-pI medium, activity increased in the presence of repressed (high-Pi) conditions PMID:8709965
- VPS41 (Vps41p): null, systematic mutation set PMID:23959798
- ECM32: null, systematic mutation set PMID:23959798
- SBP1: null, systematic mutation set PMID:23959798
- PMR1 (Ca(2+)/Mn(2+)-transporting P-type ATPase PMR1): null, classical genetics, 3-fold increase in vacuolar activity PMID:1379856
- GLT1: null, systematic mutation set PMID:23959798
- SPO21 (Spo21p): null, systematic mutation set PMID:23959798
- PMS1: null, systematic mutation set PMID:23959798
- GIM4: null, classical genetics, increased basal activity of Isc1p, assayed using sphingomyelinase as a proxy for sphingolipid phosph PMID:32205408
- ATG13: null, systematic mutation set PMID:23959798
- NRG1: null, classical genetics, cells shifted to low glucose medium PMID:18806212
- CAF4: null, systematic mutation set PMID:23959798
- NPR3: null, systematic mutation set PMID:23959798
- SSP1: null, systematic mutation set PMID:23959798
- TRP1: null, systematic mutation set PMID:23959798
- CST9: null, systematic mutation set PMID:23959798
- AFT1: activation, classical genetics, iron-free, increased ferric reductase activity relative to wt under conditions of iron deprivation; repressed t PMID:7720713
- YDC1: null, systematic mutation set PMID:23959798
- SIP2: null, systematic mutation set PMID:23959798
- VAC8: null, systematic mutation set PMID:23959798
- STE20: null, systematic mutation set PMID:23959798
- SHR5 (Shr5p): null, systematic mutation set PMID:23959798
- YEL1: null, systematic mutation set PMID:23959798
- YRR1: null, classical genetics, 95% higher NADPH-dependent reductase activity toward vanillin relative to wt PMID:28360888
- TOS2: null, systematic mutation set PMID:23959798
- MID1: null, systematic mutation set PMID:23959798
- SCH9: null, classical genetics, increased cellular phosphatidylglycerol phospholipase C activity compared to wt PMID:36377885
- FZF1: null, systematic mutation set PMID:23959798
- RRM3: null, systematic mutation set PMID:23959798
- TIF2: null, systematic mutation set PMID:23959798
- RIM4: null, systematic mutation set PMID:23959798
- XYL2 (D-xylulose reductase XYL2): activation, classical genetics, creation of a second zinc coordination increases activity and enzyme stability; kcat/Km is increased PMID:36732376
- FPR4 (peptidylprolyl isomerase FPR4): null, systematic mutation set PMID:23959798
- ALG9: null, systematic mutation set PMID:23959798
- LAG1: null, systematic mutation set PMID:23959798
- MNN10: null, systematic mutation set PMID:23959798
- RAD6: reduction of function, classical genetics PMID:7045585
- IOC3: null, systematic mutation set PMID:23959798
- HYM1: unspecified, classical genetics, high-phosphate containing plates, small but significant increase acid phosphatase activity PMID:10655212
- DON1: null, systematic mutation set PMID:23959798
- YTA7: null, classical genetics, 18% increase relative to wildtype PMID:19416104
- RAD4: null, systematic mutation set PMID:23959798
- DCC1: null, classical genetics, increased basal activity of Isc1p, assayed using sphingomyelinase as a proxy for sphingolipid phosph PMID:32205408
- YPT32: null, systematic mutation set PMID:23959798
- RTT106: null, systematic mutation set PMID:23959798
- YPR1: overexpression, classical genetics, 25% increase in NADPH-dependent vanillin reductase activity relative to wt PMID:32729986; overexpression, classical genetics, 69% increase in NADH-dependent vanillin reductase activity relative to wt PMID:32729986
- RPL16A: null, systematic mutation set PMID:23959798
- PEX5: null, systematic mutation set PMID:23959798
- HSP30 (Hsp30p): null, classical genetics, displays enhanced increases in plasma membrane H+-ATPase (Pma1p) activity with either heat shock or  PMID:9250391
- SOL1: null, systematic mutation set PMID:23959798
- ARR3 (Arr3p): null, systematic mutation set PMID:23959798
- TPM1: null, classical genetics, significant increase in the activity of mitochondrial respiratory chain complex IV in the null mutan PMID:42341033
- NDJ1: null, systematic mutation set PMID:23959798
- PSO2: reduction of function, classical genetics PMID:7045585
- SOD1: null, classical genetics, cytosolic ADH activity is 28% higher in the null mutant using either allyl alcohol or ethanol as sub PMID:36614102; null, classical genetics, cytosolic ALD activity is 13% and 22% higher in the null mutant using either 6-methoxy-2-naphthaldeh PMID:36614102; null, classical genetics, increased activity of 6PGD, encoded by GND1 and GND2, in the null mutant PMID:36614102; 1 more
- CAF120: null, systematic mutation set PMID:23959798
- CCZ1 (Ccz1p): null, systematic mutation set PMID:23959798
- SFC1: null, systematic mutation set PMID:23959798
- RPS26B: null, systematic mutation set PMID:23959798
- CSM3: null, classical genetics, increased basal activity of Isc1p, assayed using sphingomyelinase as a proxy for sphingolipid phosph PMID:32205408
- XKS1: null, systematic mutation set PMID:23959798
- MSH2: null, systematic mutation set PMID:23959798
- BYE1: null, systematic mutation set PMID:23959798
- PHO80: reduction of function, classical genetics PMID:6293915; reduction of function, classical genetics PMID:7642701; null, classical genetics, activity of secreted alkaline phosphatase is increased 4-5 fold due to constitutive PHO pathway acti PMID:27587415
- SOP4: null, systematic mutation set PMID:23959798
- RVS161: null, systematic mutation set PMID:23959798
- RIF1 (DNA-binding protein RIF1): null, systematic mutation set PMID:23959798
- NCS2: null, systematic mutation set PMID:23959798
- TYC1: reduction of function, classical genetics, decreased inhibition of APC/C(Cdc20) relative to wt, using either Pds1p or Cdc20p as APC/C substrate PMID:29883473; reduction of function, classical genetics, slightly decreased inhibition of APC/C(Cdh1) relative to wt, using either Pds1p or Cdc20p as APC/C s PMID:29883473
- ARN2 (siderophore transporter): null, systematic mutation set PMID:23959798
- MAL31 (maltose permease): null, systematic mutation set PMID:23959798
- SLX5: null, classical genetics, increased catalase activity relative to wt in the absence of oxidative stress PMID:35981831
- BAR1: null, systematic mutation set PMID:23959798
- RPL6B: null, systematic mutation set PMID:23959798
- GCY1: overexpression, classical genetics, 34% increase in NADPH-dependent vanillin reductase activity relative to wt; identified as a non-syno PMID:32729986; overexpression, classical genetics, 33% increase in NADPH-dependent vanillin reductase activity relative to wt; identified as a non-syno PMID:32729986
- MRX9: null, classical genetics, increased ubiquinol-cytochrome c reductase activity in mitochondria from the null mutant PMID:35779633
- RVS167: null, systematic mutation set PMID:23959798
- PIN4: null, classical genetics, assayed using BPS to detect metal reductase activity on cell surface PMID:23959798; null, systematic mutation set PMID:23959798
- MSC2: null, systematic mutation set PMID:23959798
- TPS2: null, systematic mutation set PMID:23959798
- PPH22: null, systematic mutation set PMID:23959798
- ITC1 (Itc1p): null, systematic mutation set PMID:23959798
- WHI2: null, systematic mutation set PMID:23959798
- DAL81: null, systematic mutation set PMID:23959798
- MIG1: null, systematic mutation set PMID:23959798
- SNT1: null, systematic mutation set PMID:23959798
- CDC55 (protein phosphatase 2A regulatory subunit CDC55): null, classical genetics, SC-glucose | post-diauxic shift PMID:28988886
- UBR2: null, classical genetics, increased chymotrypsin-like (Suc-LLVY-AMC), trypsin-like (Boc-RLR-AMC) and caspase-like (Ac-nLPnLD-A PMID:21931558
- NPP1: null, systematic mutation set PMID:23959798
- FCY2: null, systematic mutation set PMID:23959798
- PCL7: null, systematic mutation set PMID:23959798
- GMC1: null, systematic mutation set PMID:23959798
- GPG1: null, systematic mutation set PMID:23959798
- YIA6: null, systematic mutation set PMID:23959798
- RPL9B: null, systematic mutation set PMID:23959798
- AQR1 (Aqr1p): null, systematic mutation set PMID:23959798
- ASI2: null, systematic mutation set PMID:23959798
- PUF6: null, systematic mutation set PMID:23959798
- GPA1: null, systematic mutation set PMID:23959798
- DCS1 (5'-(N(7)-methyl 5'-triphosphoguanosine)-(mRNA) diphosphatase): null, classical genetics PMID:23155055
- GGA2: null, systematic mutation set PMID:23959798
- RAS2: activation, classical genetics, elevated trehalase activity PMID:2981630; activation, classical genetics, elevated PKA activity PMID:40924759
- RHB1: null, systematic mutation set PMID:23959798
- AMD1: null, systematic mutation set PMID:23959798
- RAD1: reduction of function, classical genetics PMID:7045585
- PHO86: overexpression, classical genetics, high-pI medium, activity increased in the presence of repressed (high-Pi) conditions PMID:8709965
- MPD2: null, systematic mutation set PMID:23959798
- CDC28: conditional, classical genetics, glucose-rich | elevated temperature (37°C), relative activity of Ams1p increased at least 3-fold relative to wt in nutrient-rich conditions PMID:31853970
- HKR1: null, systematic mutation set PMID:23959798
- CRD1: overexpression, classical genetics, increase in CL synthase activity from ~1.0 to ~82 units/mg in mitochondrial-enriched fractions PMID:9614098
- ATG4: null, systematic mutation set PMID:23959798
- SMP1: null, systematic mutation set PMID:23959798
- RPL43A: null, systematic mutation set PMID:23959798
- ATG10: null, systematic mutation set PMID:23959798
- GYP7: overexpression, classical genetics, increase in endosomal TORC activity PMID:38536036
- UGA2: null, systematic mutation set PMID:23959798
- FRM2: null, classical genetics, increased basal activity PMID:19904831
- MUB1: null, classical genetics, increased chymotrypsin-like (Suc-LLVY-AMC), trypsin-like (Boc-RLR-AMC) and caspase-like (Ac-nLPnLD-A PMID:21931558
- PGC1: null, classical genetics PMID:26482708; null, classical genetics, mitochondrial cytochrome C oxidase (complex IV) activity is nearly doubled compared to wt cells; res PMID:36377885
- SOL4: null, systematic mutation set PMID:23959798
- BMH1: null, classical genetics PMID:19805817
- UFD2: null, systematic mutation set PMID:23959798
- FLX1: null, classical genetics, increase in mitochondrial alcohol dehydrogenase activity PMID:29902190
- SNF4: null, systematic mutation set PMID:23959798
- ASK10: null, systematic mutation set PMID:23959798
- AGA1: null, systematic mutation set PMID:23959798
- KIP3: null, systematic mutation set PMID:23959798
- LEU4: null, systematic mutation set PMID:23959798
- BTN2: null, classical genetics PMID:11053386
- SOD2: overexpression, classical genetics, 3-fold higher than wt PMID:27584980
- HHF1: null, systematic mutation set PMID:23959798
- EPS1: null, systematic mutation set PMID:23959798
- RPL17B: null, systematic mutation set PMID:23959798
- YFH1: null, classical genetics PMID:18562474
- MRPL50: null, systematic mutation set PMID:23959798
- EFM4: null, systematic mutation set PMID:23959798
- PMA2: null, systematic mutation set PMID:23959798
- SHU1: null, systematic mutation set PMID:23959798
- BLM10: overexpression, classical genetics, increases proteasome activity in young cells relative to young wt cells, and prevents the aging medi PMID:32861419
- YAP3: null, systematic mutation set PMID:23959798
- HCM1: overexpression, classical genetics PMID:20847055; overexpression, classical genetics, increased Sod2p activity; 60% PMID:20847055
- HIR1: null, systematic mutation set PMID:23959798
- HIS1: null, systematic mutation set PMID:23959798
- NFU1: reduction of function, classical genetics, significant increase in GPx activity in cells expressing nfu1-G173R, an allele modeled on a pathogen PMID:40233434; reduction of function, classical genetics, significant increase in CAT activity in cells expressing nfu1-G194C, an allele modeled on a pathogen PMID:40233434; reduction of function, classical genetics, significant increase in SOD activity in cells expressing nfu1-R166W, an allele modeled on a pathogen PMID:40233434
- PDL32: null, systematic mutation set PMID:23959798
- MKT1: null, systematic mutation set PMID:23959798
- RDH54: null, systematic mutation set PMID:23959798
- TSL1: overexpression, classical genetics PMID:23377879
- FKH2: null, systematic mutation set PMID:23959798
- GRE3: null, systematic mutation set PMID:23959798
- ARG2: null, systematic mutation set PMID:23959798
- HCH1: null, systematic mutation set PMID:23959798
- FMP45: null, systematic mutation set PMID:23959798
- CTF4: null, classical genetics, increased basal activity of Isc1p, assayed using sphingomyelinase as a proxy for sphingolipid phosph PMID:32205408
- PDC6: null, systematic mutation set PMID:23959798
- CAT5: activation, classical genetics, increase in NADH-DCIP reductase activity in the phosphodeficient mutant relative to wt PMID:28357388; activation, classical genetics, increase in decylubiquinol-cytochrome c reductase activity in the phosphodeficient mutant relative t PMID:28357388; overexpression, classical genetics, increase in NADH-DCIP reductase activity relative to wt PMID:28357388; 2 more
- ATG29 (Atg29p): null, systematic mutation set PMID:23959798
- PCL9: null, systematic mutation set PMID:23959798
- STB5: null, systematic mutation set PMID:23959798
- QCR10: null, systematic mutation set PMID:23959798
- PLP1: null, systematic mutation set PMID:23959798
- QDR3: null, systematic mutation set PMID:23959798
- ALE1: null, systematic mutation set PMID:23959798
- PUP2 (proteasome core particle subunit alpha 5): reduction of function, classical genetics, YPG, increased activity of complex IV in the mutant relative to wt in cells grown in glycerol-containing  PMID:40180294
- VID28: null, systematic mutation set PMID:23959798
- GLC7: reduction of function, classical genetics, glucose (2%) PMID:32673313
- UNG1: null, systematic mutation set PMID:23959798
- JEN1 (monocarboxylate/H+ symporter): null, systematic mutation set PMID:23959798
- TRP3: null, systematic mutation set PMID:23959798
- MET5: null, systematic mutation set PMID:23959798
- TGL2: null, systematic mutation set PMID:23959798
- SYM1: null, classical genetics, 25% increase in Gut2p activity compared to wt cells PMID:36791826; null, classical genetics, 33% increase in Gpd1p activity compared to wt cells, increased to 70% after methylglyoxal treatment PMID:36791826
- INO4: null, systematic mutation set PMID:23959798
- GTR1: null, systematic mutation set PMID:23959798
- YCK2: null, systematic mutation set PMID:23959798
- TWF1: null, systematic mutation set PMID:23959798
- ARN1: null, systematic mutation set PMID:23959798
- PEX28: null, systematic mutation set PMID:23959798
- TPK3: null, classical genetics, catalase activity increased due to elevated mitochondrial ROS levels PMID:19897478; null, classical genetics, cytosolic superoxide dismutase activity increased due to elevated mitochondrial ROS levels PMID:19897478
- CYC7: null, systematic mutation set PMID:23959798
- CGI121: null, systematic mutation set PMID:23959798
- SPE4: null, systematic mutation set PMID:23959798
- YRA2: null, systematic mutation set PMID:23959798
- UBP9: null, systematic mutation set PMID:23959798
- IMP21: null, systematic mutation set PMID:23959798
- SIT4 (type 2A-related serine/threonine-protein phosphatase SIT4): null, classical genetics, SC-glucose | post-diauxic shift PMID:28988886
- PAM17: null, systematic mutation set PMID:23959798
- DRE2: repressible, classical genetics PMID:22915593
- MRC1 (chromatin-modulating protein MRC1): null, classical genetics, assayed using BPS to detect metal reductase activity on cell surface PMID:23959798; null, systematic mutation set PMID:23959798
- CSR2: null, classical genetics PMID:16336970
- REX2: null, systematic mutation set PMID:23959798
- UPF3: null, systematic mutation set PMID:23959798
- VHS3 (phosphopantothenoylcysteine decarboxylase complex subunit VHS3): null, systematic mutation set PMID:23959798
- GUT1: null, systematic mutation set PMID:23959798
- HHT1: null, systematic mutation set PMID:23959798
- SIP3: null, systematic mutation set PMID:23959798
- HOL1: null, systematic mutation set PMID:23959798
- ERG29: conditional, classical genetics, elevated temperature (37°C), 2-fold increase in catalase activity at the 37 deg C in contrast to reduced activity at 25 deg C PMID:23892078
- DTD1: null, systematic mutation set PMID:23959798
- UBP6: null, systematic mutation set PMID:23959798
- UBI4: null, systematic mutation set PMID:23959798
- ARE2: null, systematic mutation set PMID:23959798
- EPT1: null, systematic mutation set PMID:23959798
- MHP1 (Mhp1p): null, systematic mutation set PMID:23959798
- SKY1: null, systematic mutation set PMID:23959798
- OSH6: null, systematic mutation set PMID:23959798
- DAL80: reduction of function, classical genetics PMID:6757722; null, systematic mutation set PMID:23959798; null, classical genetics, low or high nitrogen media PMID:32781689
- RPL41B: null, systematic mutation set PMID:23959798
- CSM2 (Csm2p): null, systematic mutation set PMID:23959798
- MIG2: null, systematic mutation set PMID:23959798
- CPS1: null, systematic mutation set PMID:23959798
- SNA3: null, systematic mutation set PMID:23959798
- NAT3: null, classical genetics, increased CPY activity due to lack of Tfs1p acetylation; 50% PMID:15229224
- DMC1: null, systematic mutation set PMID:23959798
- PTH1: null, systematic mutation set PMID:23959798
- PUT1: reduction of function, classical genetics, ammonia-proline, 3-fold increase in Δ1-pyrroline-5-carboxylate dehydrogenase activity when grown on ammonia-proline c PMID:387737
- RPL18B (60S ribosomal protein eL18 RPL18B): null, systematic mutation set PMID:23959798
- HXK2: null, classical genetics, glucose (2%) PMID:32673313; reduction of function, classical genetics, glucose (2%) PMID:32673313
- SCT1: null, systematic mutation set PMID:23959798
- GPP2: null, systematic mutation set PMID:23959798
- GPP1: null, systematic mutation set PMID:23959798
- PUT2: reduction of function, classical genetics, ammonia-proline, 3-fold increase in proline oxidase activity when grown on ammonia-proline containing medium PMID:387737; null, systematic mutation set PMID:23959798
- CHS3: null, systematic mutation set PMID:23959798
- CBK1: unspecified, classical genetics, high-phosphate containing plates, small but significant increase acid phosphatase activity PMID:10655212
- NOT3: null, systematic mutation set PMID:23959798
- YAK1: null, systematic mutation set PMID:23959798
- CHP1: null, classical genetics PMID:38360885
- RIM11: null, systematic mutation set PMID:23959798
- RPC34: conditional, classical genetics, nitrogen starvation | elevated temperature (34°C), TORC1 inhibition in response to nitrogen starvation is attenuated at elevated temperature, based on  PMID:28084665
- YAP1801 (Yap1801p): null, systematic mutation set PMID:23959798
- TLD1: overexpression, classical genetics PMID:32295440
- YPL205C: null, systematic mutation set PMID:23959798
- PMA1: overexpression, classical genetics, Hog1p is constitutively activated to levels that are one third that observed in NaCl treated cells PMID:27730338; overexpression, classical genetics, Slt2p is constitutively activated to levels that are similar to those observed with heat (43 deg C)  PMID:27730338
- HIS2: null, systematic mutation set PMID:23959798
- SCS22: null, systematic mutation set PMID:23959798
- VTC5: overexpression, classical genetics, activity of secreted alkaline phosphatase is increased 2-fold PMID:27587415
- IRE1: null, classical genetics, significant increase in chymotrypsin-like activity of the proteasome relative to wt after 16-20 hour PMID:36757110
- GAL1: null, systematic mutation set PMID:23959798
- SNZ2 (pyridoxine biosynthesis protein SNZ2): null, systematic mutation set PMID:23959798
- NAR1 (iron-sulfur cluster assembly protein NAR1): repressible, classical genetics PMID:22915593
- RKR1: null, classical genetics, 2.07 fold increase PMID:31945107
- AST1: null, systematic mutation set PMID:23959798
- PSY2: null, classical genetics, assayed using BPS to detect metal reductase activity on cell surface PMID:23959798; null, systematic mutation set PMID:23959798
- YKE2: null, classical genetics, increased basal activity of Isc1p, assayed using sphingomyelinase as a proxy for sphingolipid phosph PMID:32205408
- REG1 (protein phosphatase regulator REG1): null, classical genetics, glucose (2%) PMID:32673313
- EMP46: null, systematic mutation set PMID:23959798
- CAK1: overexpression, classical genetics, 55-fold increase in CAK activity PMID:8752210
- NDT80: null, systematic mutation set PMID:23959798
- ZRT1 (high-affinity Zn(2+) transporter ZRT1): null, systematic mutation set PMID:23959798
- BNA4: null, systematic mutation set PMID:23959798
- RPN4: null, systematic mutation set PMID:23959798
- PMP1: null, systematic mutation set PMID:23959798
- RPL11B: null, systematic mutation set PMID:23959798
- INP51: null, systematic mutation set PMID:23959798
- URA1: null, systematic mutation set PMID:23959798
- IST2 (Ist2p): null, systematic mutation set PMID:23959798
- WSC3: null, systematic mutation set PMID:23959798
- PKP1: null, systematic mutation set PMID:23959798
- PUS2: null, systematic mutation set PMID:23959798
- CCC1: null, classical genetics, slight increase in activity PMID:24798331
- SNF1: null, systematic mutation set PMID:23959798; overexpression, classical genetics, increased activation of Arf3p PMID:26198097; activation, classical genetics, glucose (0.5%) PMID:32673313
- ZWF1: null, systematic mutation set PMID:23959798; null, classical genetics, synthetic dextrose (SD), Yap1p activity, assayed with a GFP-based reporter assay is increased in the null mutant; reversed by PMID:33648021
- HSP12: null, systematic mutation set PMID:23959798
- YPR015C: overexpression, classical genetics, increased NAD(P)H- and NADH-dependent furfural and 5-hydroxymethyl furfural (HMF) reductase activity PMID:37314359
- SPO11: null, systematic mutation set PMID:23959798
- TFS1: null, classical genetics, increased CPY activity due to lack of Tfs1p acetylation; 50% PMID:15229224
- ATG7: null, systematic mutation set PMID:23959798
- PIL1: null, systematic mutation set PMID:23959798
- PCA1: null, systematic mutation set PMID:23959798
- FMC1 (Fmc1p): null, systematic mutation set PMID:23959798
- ASN1: null, systematic mutation set PMID:23959798
- RNH203 (Rnh203p): null, systematic mutation set PMID:23959798

Further genes annotated to more specific terms (10):
ADR1 GSH1 RDS1 SIR2 MCO10 FAR1 PHO84 MCA1 PHO85 ARG80

Child terms with annotated genes: protein activity: increased (furfural) (2); protein activity: increased (ethanol) (2); protein activity: increased (amphotericin B) (1); protein activity: increased (aluminium trichloride) (1); protein activity: increased (inorganic phosphate) (3); protein activity: increased (arginine) (1); protein activity: increased (oligomycin) (1); protein activity: increased (hydrogen peroxide) (1)
